dopamine receptor binding
Xenopus tropicalis, Gene Ontology annotations

Binding to a dopamine receptor.

Identifier: GO:0050780
Parent terms: is a G protein-coupled receptor binding
Child terms with annotated genes: D1 dopamine receptor binding (2); D5 dopamine receptor binding (1)
Aspect: molecular function
Evidence codes: IBA biological aspect of ancestor

Genes annotated directly (1):
- dnajc14 (DnaJ heat shock protein family (Hsp40) member C14): enables, IBA

Further genes annotated to more specific terms (3):
- arrb2 (arrestin beta 2)
- gna13 (guanine nucleotide binding protein (G protein), alpha 13)
- vps35 (VPS35 retromer complex component)
